# MP_ABNORMAL_CORTICAL_VENTRICULAR_ZONE_THICKNESS

Organism: Mus musculus
Source: MSigDB 2026.2.Mm, Mammalian Phenotype Ontology

any anomaly in the depth or width of the cortical ventricular zone

Members (6):
Arx, Psen1, Sox11, Thoc2, Tuba1a, Wdfy3

Exact source: MP:0014556
